Human rhinovirus A67 3D
Homo sapiens, Enrichr library Virus-Host PPI P-HIPSTer 2020

Set type: human proteins that interact, or are predicted to interact, with a virus or viral protein
Resource: http://phipster.org/

Genes (11):
YWHAZ, GRB2, CUL1, APP, CUL3, SUMO2, TP53, UBC, NPM1, STAT3, CDK2
